Organism: Homo sapiens
Source: miEAA, miRWalk GO mature

microRNAs (196):
hsa-let-7a-5p, hsa-let-7b-5p, hsa-let-7c-5p, hsa-let-7d-5p, hsa-let-7e-5p, hsa-let-7f-5p, hsa-let-7g-3p, hsa-let-7g-5p, hsa-miR-1-3p, hsa-miR-100-5p, hsa-miR-101-3p, hsa-miR-103a-3p, hsa-miR-106a-5p, hsa-miR-106b-3p, hsa-miR-106b-5p, hsa-miR-107, hsa-miR-10a-5p, hsa-miR-10b-5p, hsa-miR-1180-3p, hsa-miR-122-5p, hsa-miR-1224-3p, hsa-miR-1225-5p, hsa-miR-1226-3p, hsa-miR-1229-3p, hsa-miR-124-3p,
hsa-miR-125a-5p, hsa-miR-125b-5p, hsa-miR-126-3p, hsa-miR-1260b, hsa-miR-128-3p, hsa-miR-129-1-3p, hsa-miR-1296-5p, hsa-miR-130b-3p, hsa-miR-130b-5p, hsa-miR-132-3p, hsa-miR-133a-3p, hsa-miR-134-5p, hsa-miR-135b-5p, hsa-miR-137-3p, hsa-miR-139-5p, hsa-miR-140-5p, hsa-miR-141-3p, hsa-miR-142-3p, hsa-miR-145-5p, hsa-miR-146a-5p, hsa-miR-146b-5p, hsa-miR-147a, hsa-miR-148a-3p, hsa-miR-148b-3p, hsa-miR-149-5p,
hsa-miR-150-5p, hsa-miR-155-5p, hsa-miR-15a-5p, hsa-miR-15b-5p, hsa-miR-16-5p, hsa-miR-17-3p, hsa-miR-17-5p, hsa-miR-181a-2-3p, hsa-miR-181a-5p, hsa-miR-181b-5p, hsa-miR-181c-5p, hsa-miR-181d-5p, hsa-miR-182-5p, hsa-miR-183-5p, hsa-miR-185-5p, hsa-miR-186-5p, hsa-miR-18a-3p, hsa-miR-18a-5p, hsa-miR-18b-5p, hsa-miR-191-5p, hsa-miR-192-5p, hsa-miR-193b-3p, hsa-miR-194-5p, hsa-miR-195-5p, hsa-miR-196a-5p,
hsa-miR-196b-5p, hsa-miR-197-3p, hsa-miR-199a-3p, hsa-miR-199a-5p, hsa-miR-19a-3p, hsa-miR-19b-3p, hsa-miR-200a-3p, hsa-miR-200b-3p, hsa-miR-200c-3p, hsa-miR-202-3p, hsa-miR-204-5p, hsa-miR-205-5p, hsa-miR-20a-5p, hsa-miR-20b-5p, hsa-miR-21-5p, hsa-miR-211-5p, hsa-miR-212-3p, hsa-miR-215-5p, hsa-miR-218-5p, hsa-miR-22-3p, hsa-miR-221-3p, hsa-miR-222-3p, hsa-miR-223-3p, hsa-miR-23a-3p, hsa-miR-23b-3p,
hsa-miR-24-3p, hsa-miR-25-3p, hsa-miR-26a-5p, hsa-miR-26b-5p, hsa-miR-27a-3p, hsa-miR-27b-3p, hsa-miR-296-3p, hsa-miR-29a-3p, hsa-miR-29b-3p, hsa-miR-29c-3p, hsa-miR-301b-3p, hsa-miR-302a-3p, hsa-miR-302d-3p, hsa-miR-30a-5p, hsa-miR-30b-5p, hsa-miR-30c-5p, hsa-mir-31, hsa-miR-31-3p, hsa-miR-31-5p, hsa-miR-32-5p, hsa-miR-320a-3p, hsa-miR-320b, hsa-miR-320c, hsa-miR-324-3p, hsa-miR-324-5p,
hsa-miR-328-3p, hsa-miR-330-3p, hsa-miR-331-3p, hsa-miR-335-5p, hsa-miR-337-3p, hsa-miR-33a-5p, hsa-miR-340-5p, hsa-miR-342-3p, hsa-miR-342-5p, hsa-miR-346, hsa-miR-34a-5p, hsa-miR-34b-3p, hsa-miR-34b-5p, hsa-miR-34c-5p, hsa-miR-361-3p, hsa-miR-361-5p, hsa-miR-372-3p, hsa-miR-373-3p, hsa-miR-374a-5p, hsa-miR-374b-5p, hsa-miR-375-3p, hsa-miR-377-3p, hsa-miR-378a-3p, hsa-miR-378a-5p, hsa-miR-383-5p,
hsa-miR-423-3p, hsa-miR-424-5p, hsa-miR-425-3p, hsa-miR-425-5p, hsa-miR-429, hsa-miR-449a, hsa-miR-450a-5p, hsa-miR-455-3p, hsa-miR-484, hsa-miR-491-5p, hsa-miR-500a-5p, hsa-miR-503-5p, hsa-miR-504-5p, hsa-miR-505-5p, hsa-miR-520g-3p, hsa-miR-520h, hsa-miR-532-3p, hsa-miR-590-3p, hsa-miR-598-3p, hsa-miR-615-3p, hsa-miR-625-5p, hsa-miR-629-5p, hsa-miR-637, hsa-miR-652-3p, hsa-miR-663a,
hsa-miR-7-5p, hsa-miR-744-5p, hsa-miR-760, hsa-miR-765, hsa-miR-766-3p, hsa-miR-769-3p, hsa-miR-769-5p, hsa-miR-877-3p, hsa-miR-877-5p, hsa-miR-9-5p, hsa-miR-92a-3p, hsa-miR-92b-3p, hsa-miR-93-3p, hsa-miR-93-5p, hsa-miR-935, hsa-miR-940, hsa-miR-941, hsa-miR-96-5p, hsa-miR-98-5p, hsa-miR-99a-5p, hsa-miR-99b-3p

microRNA set: GO0006357 regulation of transcription from rna polymerase ii promoter
